Organism: Caenorhabditis elegans
Source: WormBase phenotype annotations

Genes whose perturbation gives this phenotype (1):
- egl-2 (Potassium voltage-gated channel protein eag): (allele) WBPaper00000635

Phenotype: imipramine hypersensitive
Animals respond to imipramine at a lower concentration or a shorter exposure compared to control animals.
Identifier: WBPhenotype:0000341
Parent terms: is a drug hypersensitive; is a chemical hypersensitive
